Organism: Danio rerio
Source: ZFIN single-gene phenotypes, by affected structure or process
Aspect: biological process

Genes whose perturbation gives this phenotype (1):
- foxe3 (forkhead box E3): (increased occurrence) WT + MO1-foxe3 ZDB-PUB-060921-4

Phenotype: lens epithelial cell proliferation
The multiplication or reproduction of lens epithelial cells, resulting in the expansion of a cell population. Lens epithelial cells make up the lens epithelium, which is located in the anterior portion of the lens between the lens capsule and the lens fibers and is a simple cuboidal epithelium. The epithelial cells of the lens regulate most of the homeostatic functions of the lens such as osmolarity and liquid volume. The lens epithelial cells also serve as the progenitors for new lens fibers. The lens epithelium constantly lays down fibers in the embryo, fetus, infant, and adult, and continues to lay down fibers for lifelong growth.
Identifier: GO:0097166
Parent terms: is a epithelial cell proliferation; part of lens development in camera-type eye
